Organism: Arabidopsis thaliana
Source: Gene Ontology annotations
Aspect: biological process
Evidence codes: IMP mutant phenotype

Genes annotated directly (1):
- ABCG37 (pleiotropic drug resistance 9): involved in, IMP PMID:16877699

GO term: 2,4-dichlorophenoxyacetic acid metabolic process
The chemical reactions and pathways involving 2,4-dichlorophenoxyacetic acid, a chlorinated phenoxy compound which functions as a systemic herbicide and is used to control many types of broadleaf weeds.
Identifier: GO:0018901
Synonyms: 2,4-D metabolic process; 2,4-D metabolism; 2,4-dichlorophenoxyacetic acid metabolism
Parent terms: is a monocarboxylic acid metabolic process; is a benzene-containing compound metabolic process; is a organohalogen metabolic process
